Organism: Homo sapiens
Source: Harmonizome

neurexin clustering: NLGN1
  The clustering process in which neurexins are localized to distinct domains in the cell membrane. Neurexins are synaptic cell surface proteins which act as cell recognition molecules at nerve terminals. (Gene Ontology, GO_0097115)
organelle inheritance: MAP2K1, RBSN
  The partitioning of organelles between daughter cells at cell division. (Gene Ontology, GO_0048308)
hepoxilin biosynthetic process: ALOX12, ALOX12B, ALOX15, ALOX15B, ALOXE3
  The chemical reactions and pathways resulting in the formation of hepoxilins, a class of bioactive icosanoids with roles in the regulation of cell physiology. (Gene Ontology, GO_0051122)
natural killer cell degranulation: KLRF2, RAB27A, STX11, UNC13D, VAMP2, VAMP7
  The regulated exocytosis of secretory granules containing preformed mediators such as perforin and granzymes by a natural killer cell. (Gene Ontology, GO_0043320)
response to cycloheximide: BCL2L1, KLF2, KLF4
  Any process that results in a change in state or activity of a cell or an organism (in terms of movement, secretion, enzyme production, gene expression, etc.) as a result of a cycloheximide stimulus. Cycloheximide (actidione) is an antibiotic produced by some Streptomyces species which interferes with protein synthesis in eukaryotes. (Gene Ontology, GO_0046898)
positive regulation of mononuclear cell migration: IL4, LGALS3, TNF
  Any process that increases the rate, frequency or extent of mononuclear cell migration. Mononuclear cell migration is the movement of a mononuclear cell within or between different tissues and organs of the body. (Gene Ontology, GO_0071677)
neural crest cell fate commitment: SFRP1, WNT8A
  The process in which a cell becomes committed to become a neural crest cell. (Gene Ontology, GO_0014034)
methylglyoxal catabolic process: PARK7
  The chemical reactions and pathways resulting in the breakdown of methylglyoxal, CH3-CO-CHO, the aldehyde of pyruvic acid. (Gene Ontology, GO_0051596)
immature t cell proliferation: WNT4
  The expansion of an immature T cell population by cell division. (Gene Ontology, GO_0033079)
regulation of hematopoietic stem cell migration: CCR2, PTPRC
  Any process that modulates the frequency, rate or extent of hematopoietic stem cell migration. (Gene Ontology, GO_2000471)
urea homeostasis: SLC25A23, TFAP2B
  Any biological process involved in the maintenance of an internal steady state of urea. (Gene Ontology, GO_0097274)
negative regulation of acrosome reaction: SPINK13
  Any process that stops, prevents or reduces the frequency, rate or extent of acrosome reaction. (Gene Ontology, GO_1902225)
mitral valve morphogenesis: ACVR1, EFNA1, SOX4, TWIST1
  The process in which the structure of the mitral valve is generated and organized. (Gene Ontology, GO_0003183)
senescence-associated heterochromatin focus assembly: CDKN2A, HMGA1, HMGA2
  The assembly of chromatin into senescence-associated heterochromatin foci (SAHF), transcriptionally-silent heterochromatin structures present in senescent cells, containing the condensed chromatin of one chromosome, and enriched for histone modifications. Formation of these chromatin structures is thought to repress expression of proliferation-promoting genes. (Gene Ontology, GO_0035986)
cellular response to dopamine: ABL1, LRRK2, PRKN
  Any process that results in a change in state or activity of a cell (in terms of movement, secretion, enzyme production, gene expression, etc.) as a result of a dopamine stimulus. (Gene Ontology, GO_1903351)
cellular lactam catabolic process: DPEP1
  The chemical reactions and pathways resulting in the breakdown of lactams, any cyclic amides of amino carboxylic acids, having a 1-azacycloalkan-2-one structure, or analogues having unsaturation or heteroatoms replacing one or more carbon atoms of the ring. (Gene Ontology, GO_0072340)
regulation of skeletal muscle tissue regeneration: CAPN3, GJD4, HOPX, MYOD1, SOX15, TGFBR2
  Any process that modulates the frequency, rate or extent of skeletal muscle. (Gene Ontology, GO_0043416)
sphingoid catabolic process: SPHK1
  The chemical reactions and pathways resulting in the breakdown of sphingoids, any of a class of compounds comprising sphinganine and its homologues and stereoisomers, and derivatives of these compounds. (Gene Ontology, GO_0046521)
l-lysine transport: SLC66A1, SLC7A2, SLC7A3
  The directed movement of a L-lysine into, out of or within a cell, or between cells, by means of some agent such as a transporter or pore. (Gene Ontology, GO_1902022)
intermembrane transport: ARL6, TTPA
  The directed movement of substances between any membrane of a cell, including the plasma membrane and its regions. (Gene Ontology, GO_0046909)
slow endocytic recycling: MICALL1
  The directed movement of membrane-bounded vesicles from deep (non-peripheral) compartments endocytic compartments back to the plasma membrane where they are recycled for further rounds of transport. (Gene Ontology, GO_0032458)
vacuolar sequestering: GAA
  The process of transporting a substance into, and confining within, a vacuole. (Gene Ontology, GO_0043181)
l-arginine import across plasma membrane: SLC7A2
  The directed movement of L-arginine from outside of a cell, across the plasma membrane and into the cytosol. (Gene Ontology, GO_0097638)
mature ribosome assembly: C1QBP, DDX3X, EFL1, EIF6, NSUN4, SBDS
  The aggregation, arrangement and bonding together of the large and small ribosomal subunits into a functional ribosome. (Gene Ontology, GO_0042256)
regulation of arginine catabolic process: ATP2B4
  Any process that modulates the frequency, rate or extent of arginine catabolic process. (Gene Ontology, GO_1900081)
carnosine biosynthetic process: CARNS1
  The chemical reactions and pathways resulting in the formation of the dipeptide beta-alanyl-L-histidine (carnosine). (Gene Ontology, GO_0035499)
neural crest cell differentiation: FRZB, HTR2B, LRP6, MEF2C, SMAD4, WNT10A
  The process in which a relatively unspecialized cell acquires specialized features of a neural crest cell. (Gene Ontology, GO_0014033)
primitive hemopoiesis: STK3, STK4, THOC5
  A first transient wave of blood cell production that, in vertebrates, gives rise to erythrocytes (red blood cells) and myeloid cells. (Gene Ontology, GO_0060215)
serotonin secretion: FCER1A, FCER1G, P2RX1, SYK, XBP1
  The regulated release of serotonin by a cell. Serotonin (5-hydroxytryptamine, or 5-HT) is a monoamine synthesised in serotonergic neurons in the central nervous system, enterochromaffin cells in the gastrointestinal tract and some immune system cells. (Gene Ontology, GO_0001820)
lipid glycosylation: A3GALT2, ALG13, B4GALNT1, B4GALNT2, SLC35C1
  Covalent attachment of a glycosyl residue to a lipid molecule. (Gene Ontology, GO_0030259)

Collection: GO Biological Process Annotations 2015
